# hereditary lymphedema I

Organism: Rattus norvegicus
Source: Rat Genome Database disease ontology annotations
Evidence codes: ISO sequence orthology

A hereditary lymphedema characterized by autosomal dominant inheritance of chronic, generally painless, lower limb lymphedema with onset typically at birth or in early childhood.

Genes annotated directly (2):
- Ephb4 (EPH receptor B4): ISO from ClinVar PMID:25741868
- Flt4 (Fms related receptor tyrosine kinase 4): ISO from ClinVar PMID:10835628

Identifier: DOID:0070212
Synonyms: congenital primary lymphedema; hereditary lymphedema 1; hereditary lymphedema type I; LMPH1; Milroy's disease; Milroy disease
Parent terms: is a hereditary lymphedema
